# PD076321

Organism: Homo sapiens
Source: Probes & Drugs

Targets (8):
- ADRB1 (adrenoceptor beta 1): biochemical pActivity 4.82
- ADRB2 (adrenoceptor beta 2): biochemical pActivity 4.16
- HTR3A (5-hydroxytryptamine receptor 3A): biochemical pActivity 6.92
- HTR3B (5-hydroxytryptamine receptor 3B): cellular pActivity 5.67
- HTR3C (5-hydroxytryptamine receptor 3C): cellular pActivity 5.67
- HTR3D (5-hydroxytryptamine receptor 3D): cellular pActivity 5.67
- HTR3E (5-hydroxytryptamine receptor 3E): cellular pActivity 5.67
- SIGMAR1 (sigma receptor chaperone 1): biochemical pActivity 5.94
